positive regulation of interleukin-1 beta production
Rattus norvegicus, Gene Ontology annotations

Any process that activates or increases the frequency, rate, or extent of interleukin-1 beta production.

Identifier: GO:0032731
Synonyms: positive regulation of IL-1 beta production; up regulation of interleukin-1 beta production; up-regulation of interleukin-1 beta production; upregulation of interleukin-1 beta production
Parent terms: is a regulation of interleukin-1 beta production; is a positive regulation of interleukin-1 production
Regulates: positively regulates interleukin-1 beta production
Aspect: biological process
Evidence codes: IDA direct assay; IEA electronic annotation; IEP expression pattern; IMP mutant phenotype; ISO sequence orthology; ISS sequence or structural similarity

Genes annotated directly (20):
- Aim2 (absent in melanoma 2): acts upstream of or within, ISO | involved in, IEA; ISO
- Camp (cathelicidin antimicrobial peptide): involved in, IDA PMID:24990383
- Casp1 (caspase 1): acts upstream of or within, ISO | involved in, IMP PMID:16942597; ISS; IEA; ISO
- Casp4 (caspase 4): acts upstream of or within, ISO
- Ccn1 (cellular communication network factor 1): involved in, IMP PMID:27653023
- Ccr5 (C-C motif chemokine receptor 5): involved in, IMP PMID:16790532
- Ifnar1 (interferon alpha and beta receptor subunit 1): acts upstream of or within, ISO
- Ifng (interferon gamma): acts upstream of or within, ISO | involved in, ISO
- Il17a (interleukin 17A): acts upstream of or within, ISO
- Il18 (interleukin 18): involved in, IEP PMID:17623049
- Jak2 (Janus kinase 2): involved in, IMP PMID:16934228; IEA; ISO
- Mir23a (microRNA 23a): involved in, IMP PMID:33403590
- Nlrp3 (NLR family, pyrin domain containing 3): acts upstream of or within, ISO | involved in, ISS; IEA; ISO
- Nod1 (nucleotide-binding oligomerization domain containing 1): involved in, IMP PMID:22450316
- P2rx7 (purinergic receptor P2X 7): acts upstream of or within, ISO | involved in, IDA PMID:15883745; IMP PMID:15883745; IEA; ISO
- Panx1 (Pannexin 1): acts upstream of or within, ISO | involved in, IEA; ISO
- Pycard (PYD and CARD domain containing): acts upstream of or within, ISO | involved in, IEA; ISO
- Rela (RELA proto-oncogene, NF-kB subunit): acts upstream of, ISO
- Smad3 (SMAD family member 3): involved in, IMP PMID:16371439
- Usp50 (ubiquitin specific peptidase 50): acts upstream of or within, ISO | involved in, IEA

Genes annotated directly: involved in, IEA; ISO (11):
Stat3 Tlr6 Ripk2 App Isl1 Inava Gbp5 Tnf Malt1 Casp8 Nod2

Genes annotated directly: involved in, ISO (24):
- Il6 (interleukin 6)
- Mir206 (microRNA 206)
- Stmp1 (short transmembrane mitochondrial protein 1)
- Lgals5 (galectin 5)
- Orm1 (orosomucoid 1)
- Mir144 (microRNA 144)
- Wnt5a (Wnt family member 5A)
- Trim16 (tripartite motif-containing 16)
- Tlr8 (toll-like receptor 8)
- Lpl (lipoprotein lipase)
- Tyrobp (transmembrane immune signaling adaptor Tyrobp)
- Lilra5 (leukocyte immunoglobulin like receptor A5)
- Hspb1 (heat shock protein family B (small) member 1)
- Ccl19 (C-C motif chemokine ligand 19)
- Hk1 (hexokinase 1)
- Mefv (MEFV innate immunity regulator, pyrin)
- Nlrp2 (NLR family pyrin domain containing 2)
- Clec7a (C-type lectin domain containing 7A)
- Nlrp1a (NLR family, pyrin domain containing 1A)
- Gsdmd (gasdermin D)
- Tlr2 (toll-like receptor 2)
- Ager (advanced glycosylation end product-specific receptor)
- Fzd5 (frizzled class receptor 5)
- Hmgb1 (high mobility group box 1)

Genes annotated directly: involved in, ISS; IEA; ISO (4):
Ccl3, F2rl1, Myd88, Nlrc4

Genes annotated directly: involved in, ISS; ISO (5):
Cd36 Cd36l1 Egr1 LOC134486712 Tlr4
